Organism: Homo sapiens
Source: Enrichr library Rare Diseases GeneRIF ARCHS4 Predictions
Set type: genes associated with a disease
Resource: https://www.ncbi.nlm.nih.gov/gene/about-generif

Genes (200):
RPAP2, TUBB, NPIPA1, KIF1B, PRC1, XRCC2, RUFY3, ST8SIA2, TTLL7, ITSN1, STAG3L5P, ZNF70, SEZ6L2, MCF2L2, AGO3, MTCL1, FTO, NYAP1, METTL2B, PUS1, NRXN3, MCM3AP, ZBTB8B, HECTD4, SLC35E3,
CSNK1E, DHX30, GPRIN1, DISP2, CCDC57, KLC2, SACS, PEX26, PKMYT1, HCFC1, SCAND2P, PDP2, TCAF1, POLE, PNMA8A, TUBB3, RBSN, WTIP, NSG1, MAP2, ZNF445, L1CAM, DYNC1H1, CDT1, AP1M1,
DPYSL5, SUGP2, RPTOR, CKAP5, CA8, NSD2, DPF1, TTC3, YLPM1, NSG2, VPS53, DCLK1, ARHGAP33, PKD1, ANK2, ELAVL3, POLR2J3, SRCAP, HSPA4L, FAM241A, APBA2, TNPO2, REEP2, FAM228B, ILF3,
SMARCA4, LSM11, SMARCC2, BCL7A, GNAO1, INCENP, MKI67, ANKRD11, PLXNA3, HERC2, PODXL2, ERC1, SYT11, PPFIA3, GSE1, GDI1, URB1, SPTAN1, PCNT, ANKLE2, SVOP, CEP250, TONSL, NOL9, ZNF793,
MAST1, DRAXIN, CELF3, KIAA1549, WDR62, NRXN1, MAP1B, ADGRL1, CEP170, CDH24, CSPG4P12, GABRA1, ENO2, RP3-403A15.5, ATCAY, MYO19, FRRS1L, TICRR, PRR36, CEP76, KIAA1328, SF3B3, MYT1L, KLC1, ZNF8,
NCAM1, SOCS7, ANKRD13B, RPS6KA5, FOXK1, AP3B2, FSIP2, RPS6KL1, BSN, NEDD4, RILPL1, MAPKBP1, SEPTIN3, MCM8, CHAF1B, KIF3A, CLASP2, GATD1, MTCL2, GNRHR2, RBM28, ELMOD1, MAPK8IP2, BRSK2, AACS,
POU3F3, IRGQ, TUBB2A, AP4S1, SLX4, PKD1P6, ESPL1, EXOSC6, KATNAL1, ADAMTSL3, PPFIA2, DDX11, KIF3C, KIF21A, MBD3, STXBP1, SLITRK5, MAPT, C15orf40, ANKS3, TSLIG3C, TEDC1, RAB3A, SLC1A6, AGAP1,
WDR90, ZBTB8A, AARS2, SRCIN1, SLC4A8, CELSR3, PRRC2B, MAPKAPK5, SRGAP3, CTB-50L17.10, APBB1, RANGAP1, MICAL3, CRMP1, CHD7, CCNF, MIPOL1, STOX2, KMT2A, LRP8, CEP89, FBXL2, KCNC1, INA, SPIRE2

Gene list: Cerebellar hypoplasia
